Galloway-Mowat syndrome
Rattus norvegicus, Rat Genome Database disease ontology annotations

A syndrome that is characterized by developmental delay, progressive microcephaly, cerebral and cerebellar atrophy with extrapyramidal involvement, and optic atrophy.

Identifier: DOID:0080694
Synonyms: CAMOS; cerebellar ataxia with mental retardation, optic atrophy, and skin abnormalities; Galloway syndrome; GAMOS; microcephaly, hiatal hernia and nephrotic syndrome; microcephaly, hiatus hernia, and nephrotic syndrome
Parent terms: is a microcephaly; is a hiatus hernia; is a syndrome; is a nephrosis; is a primary cerebellar degeneration
Child terms with annotated genes: Galloway-Mowat syndrome 6 (1); Galloway-Mowat syndrome 7 (1); Galloway-Mowat syndrome 8 (1); Galloway-Mowat syndrome 9 (1); Galloway-Mowat syndrome 10 (1); Galloway-Mowat syndrome 2 (1); Galloway-Mowat syndrome 3 (1); Galloway-Mowat syndrome 4 (1); Galloway-Mowat syndrome 5 (1)
Evidence codes: ISO sequence orthology

Genes annotated directly (9):
- Lage3 (L antigen family, member 3): ISO from CTD PMID:28805828
- Wdr73 (WD repeat domain 73): ISO from OMIM; ISO from ClinVar PMID:25466283; ISO from CTD PMID:25466283; 1 more
- Zfp592 (zinc finger protein 592): ISO from ClinVar PMID:25741868; ISO from CTD PMID:20531441
- Gon7 (GON7 subunit of KEOPS complex): ISO from ClinVar PMID:25741868
- Osgep (O-sialoglycoprotein endopeptidase): ISO from CTD PMID:28805828
- Tp53rka (Tp53 tumor protein p53 regulating kinase A): ISO from CTD PMID:28805828
- Eng (endoglin): ISO from ClinVar PMID:12673790
- Tprkb (Tp53rk binding protein): ISO from CTD PMID:28805828
- Nup133 (nucleoporin 133): ISO from ClinVar PMID:25741868

Further genes annotated to more specific terms (3):
- Yrdc (yrdC N(6)-threonylcarbamoyltransferase domain containing)
- Wdr4 (WDR4 tRNA N7-guanosine methyltransferase non-catalytic subunit)
- Nup107 (nucleoporin 107)
